# KDM5B (lysine demethylase 5B)

Organism: Homo sapiens
Source: TFLink, small-scale evidence

Targets (18):
- TGFB2 (transforming growth factor beta 2): chromatin immunoprecipitation assay, inferred by curator [GTRD, IntAct_via_DoRothEA, ReMap]; PMID 24937458, 29126285, 27924024, 24234451
- ELF3 (E74 like ETS transcription factor 3): chromatin immunoprecipitation assay, inferred by curator [GTRD, IntAct_via_DoRothEA, ReMap]; PMID 24937458, 29126285, 27924024, 24234451
- PALD1 (phosphatase domain containing paladin 1): chromatin immunoprecipitation assay, inferred by curator [GTRD, IntAct_via_DoRothEA, ReMap]; PMID 24937458, 29126285, 27924024, 24234451
- CALML5 (calmodulin like 5): chromatin immunoprecipitation assay, inferred by curator [GTRD, IntAct_via_DoRothEA, ReMap]; PMID 24937458, 29126285, 27924024, 24234451
- CHST3 (carbohydrate sulfotransferase 3): chromatin immunoprecipitation assay, inferred by curator [GTRD, IntAct_via_DoRothEA, ReMap]; PMID 24937458, 29126285, 27924024, 24234451
- ACTBL2 (actin beta like 2): inferred by curator [IntAct_via_DoRothEA]; PMID 24937458, 24234451
- CAV1 (caveolin 1): chromatin immunoprecipitation assay, inferred by curator [GTRD, IntAct_via_DoRothEA, ReMap]; PMID 24937458, 29126285, 27924024, 24234451
- ABCA4 (ATP binding cassette subfamily A member 4): chromatin immunoprecipitation assay, inferred by curator [GTRD, IntAct_via_DoRothEA]; PMID 24937458, 27924024, 24234451
- CLDN1 (claudin 1): chromatin immunoprecipitation assay, inferred by curator [GTRD, IntAct_via_DoRothEA, ReMap]; PMID 24937458, 29126285, 27924024, 24234451
- ESRP1 (epithelial splicing regulatory protein 1): chromatin immunoprecipitation assay, inferred by curator [GTRD, IntAct_via_DoRothEA, ReMap]; PMID 24937458, 29126285, 27924024, 24234451
- CCN2 (cellular communication network factor 2): chromatin immunoprecipitation assay, inferred by curator [GTRD, IntAct_via_DoRothEA, ReMap]; PMID 24937458, 29126285, 27924024, 24234451
- WNT3A (Wnt family member 3A): chromatin immunoprecipitation assay, inferred by curator [IntAct_via_DoRothEA, ReMap]; PMID 24937458, 29126285, 24234451
- DNAJB12 (DnaJ heat shock protein family (Hsp40) member B12): chromatin immunoprecipitation assay, inferred by curator [GTRD, IntAct_via_DoRothEA, ReMap]; PMID 24937458, 29126285, 27924024, 24234451
- SPDEF (SAM pointed domain containing ETS transcription factor): chromatin immunoprecipitation assay, inferred by curator [GTRD, IntAct_via_DoRothEA, ReMap]; PMID 24937458, 29126285, 27924024, 24234451
- FST (follistatin): chromatin immunoprecipitation assay, inferred by curator [GTRD, IntAct_via_DoRothEA, ReMap]; PMID 24937458, 29126285, 27924024, 24234451
- CDC14A (cell division cycle 14A): chromatin immunoprecipitation assay, inferred by curator [GTRD, IntAct_via_DoRothEA]; PMID 24937458, 27924024, 24234451
- PTGIS (prostaglandin I2 synthase): chromatin immunoprecipitation assay, inferred by curator [GTRD, IntAct_via_DoRothEA, ReMap]; PMID 24937458, 29126285, 27924024, 24234451
- BRCA1 (BRCA1 DNA repair associated): chromatin immunoprecipitation assay, inferred by curator [GTRD, IntAct_via_DoRothEA, ReMap]; PMID 24937458, 29126285, 27924024, 24234451
